Organism: Homo sapiens
Source: Harmonizome dataset GeneRIF Biological Term Annotations
Set type: biological term
Association: gene-biological term associations from literature-supported statements describing functions of genes
Measurement: association by literature curation

Genes (10):
CD4, CYP2C9, PLN, PNLIP, RPE65, SNCA, STAM2, TNNC1, TPH1, VIM

Gene set: spin
